Disease: congenital contractural arachnodactyly
Species: Mus musculus
Database: Alliance of Genome Resources disease annotations
Description: A distal arthrogryposis characterized by contractures, arachnodactyly, scoliosis, and crumpled ears that has material basis in heterozygous mutation in the FBN2 gene on chromosome 5q23.3.
Identifier: DOID:0111595
Synonyms: Beals-Hecht syndrome; Beals syndrome; CCA; contractural arachnodactyly, Beals type; DA9; distal arthrogryposis type 9
Parent terms: is a distal arthrogryposis; is a autosomal dominant disease; is a physical disorder; is a Arachnodactyly; is a Contracture
Evidence codes: IEA electronic annotation

Associated genes (1):
- Fbn2 (fibrillin 2): implicated via orthology, IEA based on FBN2 (Hsa)
